ZNF729 (zinc finger protein 729)
Homo sapiens, ChEA3 tissue library, lymphatic

Content: genes co-expressed with the factor in samples of this tissue

Co-expressed genes (300):
CYP4F44P, RP11-144A16.3, CSAG2, RP11-741G21.1, CYP2G1P, OR56A7P, RP11-131M6.1, FGF7P1, CDC50CP, OR5G4P, RP11-340E6.1, RP3-369A17.2, GU182352.1, MMP12, CCDC175, LGALS9DP, ZP3RP, RP11-605P22.1, ADAM21, OR5AK1P, AC005255.3, UBE2L2, RP11-1281K21.2, FADS2B, KRT18P60,
AC008984.6, RP4-809F18.1, RP11-166N6.3, CTC-312O10.2, LILRA3, SERTAD4BP, AC073464.7, PPP1R2P4, SERTM2, AC073135.8, CICP6, FAM74A3, LY6G6E, MGAM2, GXYLT1P4, PPP1R2P2, DPPA2P2, RP13-210D15.4, OR6F1, ACSM4, FAM187B2P, RPS10P14, GRIFIN, C3orf80, PGA5,
FAM91A1, WHR1B, RP11-408E5.4, OOSP1, VN1R33P, LMAN1L, ANKRD20A2P, AC007283.4, SLC9C2, RP11-307N16.6, RBMY2EP, GIMD1, RFPL1, NRG1, MOXD2P, RP11-119J18.1, RP4-758J24.4, CLCA3P, RP1-152L7.5, AC027682.1, SMARCE1P7, RP11-481L19.3, OR5AK2, TULP3P1, FAM153B,
RP11-844P9.2, ANKRD30BP2, KIAA0040, CALHM6, RP11-586K12.13, MBL1P, C5orf67, ALDH3B1, MT1DP, OR6E1P, BP-2189O9.2, ANKRD20A9P, OR4N2, ANKRD20A17P, RP11-294C11.11, RP11-104H15.12, GUCY2EP, BMS1P17, CDRT15, RP11-506K19.1, OR5AK3P, SELENON, UHRF2P1, C3orf86P, RP11-241I20.5,
YTHDF3, RP11-727A23.8, SIGLEC22P, CCPG1, CTC-527H23.1, PDE4DIPP4, ACKR5, PTMAP4, ZNF267, RP11-382F24.1, SNAP23, FAM153CP, CTD-2285G11.1, PPP1R2P10, SNX18P3, RP11-846F4.14, ANKRD18DP, SULT1A4, MED28P8, RGSL1, RP11-1280N14.3, TPTE2, RP11-250H24.2, RP13-228J13.10, RTL1,
TRIOBP, PGA4, RP5-1173I20.1, ZNF883, RP11-1036E20.7, OR2A9P, RP11-195B21.3, TSPEAR, AF213884.1, HCAR3, HMGN2P20, RP11-496I2.8, RP11-788A1.1, TAOK1, RP11-848G14.2, TP53TG3D, BMS1P21, BAALC, LAP3, CTB-14A14.1, RP11-368M16.7, AC244489.1, FTCDNL1, SEPTIN7P6, OR2A1,
XXBAC-BPG181B23.6, TEX12, ANKRD20A1, RP11-755J8.1, EFR3B, BP-2171C21.2, RP5-1059H15.1, SIGLEC16, TMEM200C, CR848007.2, TSGA13, OR2A20P, RPL23AP32, CYP4F25P, ANKRD20A4P, DEFB109A, LILRA5, FRG2KP, FLVCR2, OOSP1P2, KCNJ10, TAS2R12P, LILRA6, KRT18P34, PRR34,
OR2A42, RP4-803A2.2, OGFRL1, ZNRF2P2, ATXN3L, H3P4, RP11-213G2.1, ZFP92, PRSS51, LILRA1, RNASE2, RAB40A, SENP8, RP11-182J1.14, RP1-172H20.4, UBXN8, AC103563.4, AC025263.3, HOXB7, MPEG1, RP11-474N8.9, AC018755.18, HEXA, HMGN2P27, ZBTB45P2,
RP11-553K23.2, AC098826.5, OR51A10P, AC055876.1, NAA60, AC138028.1, NBEAP3, OR5BB1P, HOXA1, MGAT2, SIGLEC8, KCNE3, RP11-241F15.7, AC156455.2, USP9YP10, FCGR1A, AC008694.3, GOLGA2P11, TTC4P1, IGLL3P, ART3, AC104389.32, DUXAP4, RP1, RP13-210D15.9,
RP11-551L14.4, H3-7, CLCP1, RNASE3, AL365273.1, DUXAP8, PGA3, RP11-17M15.2, C3orf38, CCER1, PELO, HAPSTR1, SLC22A4, LDHAL6B, RPSAP65, RBMY1F, CH17-13I23.3, RP11-266K4.1, FCGR1BP, RP11-550I24.3, TMEM238L, RP11-1070B7.1, GNG2, RP11-236F9.2, LGALS9,
MYO1H, STPG2, SEC22B, VENTX, HCAR2, RP13-512J5.1, OSTN, RP11-403I13.9, RP11-932O9.3, RP11-403I13.4, SPOPL, NUTM2B, CSNK1A1L, ASNSP3, RP11-69H7.2, RP11-98F19.1, PYY2, RP11-244E17.1, INSL6, AC108938.5, RSU1P3, RP11-112J1.3, DYNAP, RP11-211N8.3, RP11-408E1.1,
SLC68A1, ADRB3, ST3GAL1P1, RP11-96L14.7, CCDC181, SLC25A24P2, AC241377.1, ARL2BP, REP15, LBX2, RP11-215A19.2, AGAP14P, BOD1L2, CTTNBP2NL, UBE2L3, DDN, VASH1, MTRF1L, PRICKLE1, PFN1P6, DIRC3, CC2D2B, CROCC2, H2BC2P, STEAP1B
